Organism: Danio rerio
Source: Alliance of Genome Resources disease annotations
Evidence codes: IEA electronic annotation

Associated genes (1):
- inf2 (inverted formin 2): implicated via orthology, IEA based on INF2 (Hsa)

Disease: focal segmental glomerulosclerosis 5
A focal segmental glomerulosclerosis that has material basis in an autosomal dominant mutation of the INF2 gene on chromosome 14q32.33.
Identifier: DOID:0111130
Synonyms: FSGS5
Parent terms: is a autosomal dominant disease; is a focal segmental glomerulosclerosis
